# EVL

Organism: Danio rerio
Source: ZFIN single-gene phenotypes, by affected structure or process
Aspect: zebrafish anatomy

Outermost monolayer of cells surrounding the embryo that become very flattened in the blastula and give rise to the periderm. Sometimes used synonymously with periderm.

Genes whose perturbation gives this phenotype (33):
- alkbh4 (alkB homolog 4, lysine demethylase): (shape) alkbh4<tsu20/tsu20> ZDB-PUB-170920-7
- apoc1 (apolipoprotein C1): (epiboly temporally extended) WT + MO3-apoc1 ZDB-PUB-131204-4
- arhgef7b (Rho guanine nucleotide exchange factor 7b): (adherens junction structure) WT + MO6-arhgef7b ZDB-PUB-100427-4
- atp6ap1b (ATPase H+ transporting accessory protein 1b): (plasma membrane decreased amount) WT + MO1-atp6ap1b ZDB-PUB-150809-1
- atrn (attractin): (shape) atrn<tsu22/tsu22> ZDB-PUB-170920-7; (shape) atrn<tsu23/tsu23> ZDB-PUB-170920-7
- ccnb1 (cyclin B1): (cell division decreased rate) ccnb1<tu21/tu21>; w141Tg ZDB-PUB-190402-8
- chuk (component of inhibitor of nuclear factor kappa B kinase complex): (actin filament disorganized) chuk<p20ad/p20ad> ZDB-PUB-100811-10; (bicellular tight junction irregular spatial pattern) chuk<p20ad/p20ad> ZDB-PUB-100811-10; (cell junction immature) chuk<p20ad/p20ad> ZDB-PUB-100811-10; 2 more
- cldne (claudin e): (anatomical margin scalloped) AB + MO1-cldne ZDB-PUB-091221-22; (anatomical margin disorganized) AB + MO1-cldne ZDB-PUB-091221-22; (blastoderm cell circular) AB + MO1-cldne ZDB-PUB-091221-22; 1 more
- ctnna1 (catenin alpha 1): (morphology) WT + MO1-ctnna1 ZDB-PUB-120106-13
- ctsba (cathepsin Ba): (epiboly delayed) ctsba<p24bdth/+> (TL) ZDB-PUB-160220-5; (cell decreased amount) ctsba<p24bdth/+> (TL) ZDB-PUB-160220-5; (cell increased size) ctsba<p24bdth/+> (TL) ZDB-PUB-160220-5; 1 more
- dsc2l (desmocollin 2 like): (detached from external yolk syncytial layer) TL + MO4-dsc2l ZDB-PUB-120117-1
- dsg2.1 (desmoglein 2, tandem duplicate 1): (detached from external yolk syncytial layer) TL + MO1-dsg2.1 ZDB-PUB-120117-1
- epcam (epithelial cell adhesion molecule): (ruffle absent) epcam<hi2151Tg/hi2151Tg> ZDB-PUB-090720-6
- git2a (GIT ArfGAP 2a): (cell morphology) AB + MO1-git2a ZDB-PUB-101108-1
- grhl3 (grainyhead like transcription factor 3): (broken) grhl3<ltu1/ltu1> (TU) ZDB-PUB-171216-5
- hs2st1a (heparan sulfate 2-O-sulfotransferase 1a): (cellular motility) AB + MO1-hs2st1a ZDB-PUB-120227-9; (cellular motility) AB + MO2-hs2st1a ZDB-PUB-120227-9
- ikbkb (inhibitor of nuclear factor kappa B kinase subunit beta): (nucleus fused with EVL nucleus) ikbkb<sq302/sq302> ZDB-PUB-170817-11
- kcnh1a (potassium voltage-gated channel subfamily H member 1a): (constricted) AB/TU + MO1-kcnh1a ZDB-PUB-120830-39
- klf17 (KLF transcription factor 17): (physical object quality) AB/TL + MO1-klf17 ZDB-PUB-131218-14; (poorly differentiated) AB/TL + MO1-klf17 ZDB-PUB-131218-14
- pou5f3 (POU domain, class 5, transcription factor 3): (blastoderm cell circular) pou5f3<m793/m793> (AB) ZDB-PUB-080218-29; (physical object quality) pou5f3<m793/+> (AB/TL) ZDB-PUB-131218-14; (epiboly delayed) pou5f3<m793/m793> ZDB-PUB-130403-18; 7 more
- prmt7 (protein arginine methyltransferase 7): (cell shape) AB + MO1-prmt7 ZDB-PUB-181102-4; (increased distance DEL) AB + MO1-prmt7 ZDB-PUB-181102-4
- prnpb (prion protein b): (adherens junction disorganized) WT + MO1-prnpb ZDB-PUB-090318-9
- ptk2ab (protein tyrosine kinase 2ab): (cell migration asynchronous) WT + MO6-ptk2ab ZDB-PUB-200226-12
- rab25a (RAB25, member RAS oncogene family a): (apical part of cell decreased size) rab25a<uot9/uot9> ZDB-PUB-210324-8; (cell morphology) rab25a<uot9/uot9> ZDB-PUB-210324-8; (cell increased size) rab25a<uot9/uot9> ZDB-PUB-210324-8; 15 more
- rab25b (RAB25, member RAS oncogene family b): (cell morphology) rab25b<uot11/uot11> ZDB-PUB-210324-8; (apical part of cell decreased size) rab25b<uot11/uot11> ZDB-PUB-210324-8; (intercellular bridge organization increased duration) rab25b<uot11/uot11> ZDB-PUB-210324-8; 17 more
- rab5ab (RAB5A, member RAS oncogene family, b): (cell morphology) WT + MO1-rab5ab ZDB-PUB-141206-3; (secondary lysosome increased amount) WT + MO1-rab5ab ZDB-PUB-141206-3
- rhov (ras homolog family member V): (adherens junction structure) WT + MO2-rhov ZDB-PUB-100427-4; (adherens junction structure) WT + MO1-rhov ZDB-PUB-100427-4
- sdcbp2 (syndecan binding protein (syntenin) 2): (actin cytoskeleton disorganized) AB + MO1-sdcbp2 ZDB-PUB-120314-11
- syne2b (spectrin repeat containing, nuclear envelope 2b): (actin filament organization disrupted) syne2b<sdu37/sdu37> ZDB-PUB-210706-10
- tjp3 (tight junction protein 3): (bicellular tight junction decreased amount) AB + MO1-tjp3 ZDB-PUB-080228-10; (bicellular tight junction decreased amount) AB + MO2-tjp3 ZDB-PUB-080228-10; (lacks parts or has fewer parts of type EVL bicellular tight junction) AB + MO2-tjp3 ZDB-PUB-080228-10; 1 more
- tnika (TRAF2 and NCK interacting kinase a): (structure) WT + MO1-tnika ZDB-PUB-060703-1; (cell shape) WT + MO1-tnika ZDB-PUB-060703-1
- vgll4a (vestigial-like family member 4a): (actomyosin contractile ring decreased thickness) vgll4a<cbm23/cbm23> (AB/TU) ZDB-PUB-240306-14; (increased distance DEL) vgll4a<cbm23/cbm23> (AB/TU) ZDB-PUB-240306-14; (filamentous actin ruffled) vgll4a<cbm23/cbm23> (AB/TU) ZDB-PUB-240306-14; 1 more
- vol: (superficial blastomere circular) vol<m712/m712> (AB) ZDB-PUB-970210-6

Identifier: ZFA:0000086
Synonyms: enveloping layer
Parent terms: is a anatomical entity; is a embryonic structure; part of blastoderm
